GOMF_STEROID_HORMONE_BINDING
Mus musculus, MSigDB 2026.2.Mm, GO molecular function

steroid hormone binding

Exact source: GO:1990239

Members (7):
Atp1a1, Atp1a2, Esr2, Gper1, Nr3c1, Rela, Sult2b1
